Organism: Rattus norvegicus
Source: Gene Ontology annotations
Aspect: molecular function
Evidence codes: IEA electronic annotation; ISO sequence orthology; ISS sequence or structural similarity

Genes annotated directly (4):
- Fhit (fragile histidine triad diadenosine triphosphatase): enables, ISS; IEA; ISO
- Hint1 (histidine triad nucleotide binding protein 1): enables, ISS; IEA; ISO
- Hint2 (histidine triad nucleotide binding protein 2): enables, IEA; ISO
- Hint3 (histidine triad nucleotide binding protein 3): enables, ISS; IEA; ISO

GO term: adenosine 5'-monophosphoramidase activity
Catalysis of the reaction: adenosine 5'-monophosphoramidate + H2O = AMP + NH4+. Other substrates include AMP-morpholidate, AMP-N-alanine methyl ester and AMP-alpha-acetyl lysine methyl ester.
Identifier: GO:0043530
Synonyms: adenosine 5' monophosphoramidase activity; adenosine 5'-monophosphoramidate hydrolase activity
Parent terms: is a hydrolase activity, acting on carbon-nitrogen (but not peptide) bonds, in linear amides
